# GO0060907 positive regulation of macrophage cytokine production

Organism: Mus musculus
Source: miEAA, miRWalk GO mature

microRNAs (4):
- mmu-miR-124-3p
- mmu-let-7e-5p
- mmu-let-7e
- mmu-miR-425-5p
